microRNA set: Carcinoma, Endometrial
Species: Homo sapiens
Database: miEAA, HMDD precursor

microRNAs (35):
- hsa-mir-34a
- hsa-mir-424
- hsa-mir-369
- hsa-mir-23b
- hsa-mir-155
- hsa-mir-372
- hsa-mir-31
- hsa-mir-944
- hsa-mir-27a
- hsa-mir-582
- hsa-mir-183
- hsa-mir-152
- hsa-mir-96
- hsa-mir-200c
- hsa-mir-204
- hsa-mir-200a
- hsa-mir-22
- hsa-mir-203a
- hsa-mir-222
- hsa-mir-543
- hsa-mir-182
- hsa-mir-200b
- hsa-mir-145
- hsa-mir-134
- hsa-mir-135b
- hsa-mir-542
- hsa-mir-106b
- hsa-mir-205
- hsa-mir-449a
- hsa-mir-141
- hsa-mir-505
- hsa-mir-29c
- hsa-mir-34c
- hsa-mir-143
- hsa-mir-93
